Cell type: Pf4+ M2 macrophage, Blood vessel
Species: Mus musculus
Database: CellMarker 2.0
Papers: Single-cell RNA sequencing reveals cell type- and artery type-specific vascular remodelling in male spontaneously hypertensive rats. Cardiovascular research 2020 (PMID 32589721)
Tissue: Blood vessel
Condition: normal

Marker genes (2):
- Cd163 (CD163 antigen): experiment (PMID 32589721)
- Pf4 (platelet factor 4): experiment (PMID 32589721)
